diacylglycerol cholinephosphotransferase activity (GO:0004142)
Mus musculus, miEAA, GO Annotations indirect mature

microRNAs (1):
mmu-miR-9-5p
